Set: skil
Organism: Homo sapiens
Source: Harmonizome dataset GeneRIF Biological Term Annotations
Set type: biological term
Association: gene-biological term associations from literature-supported statements describing functions of genes
Measurement: association by literature curation
SKI-like proto-oncogene. The protein encoded by this gene is a component of the SMAD pathway, which regulates cell growth and differentiation through transforming growth factor-beta (TGFB). In the absence of ligand, the encoded protein binds to the promoter region of TGFB-responsive genes and recruits a nuclear repressor complex. TGFB signaling causes SMAD3 to enter the nucleus and degrade this protein, allowing these genes to be activated. Four transcript variants encoding three different isoforms have been found for this gene. [provided by RefSeq, Oct 2011] (NCBI Entrez Gene Database, 6498)

Genes (2):
SEC62, SKIL
